# CONGENITAL HEART DISEASE

Organism: Homo sapiens
Source: Enrichr library Jensen DISEASES Curated 2025
Set type: genes associated with a disease
Resource: http://diseases.jensenlab.org/

Genes (9):
- TFAP2B (transcription factor AP-2 beta)
- TBX20 (T-box transcription factor 20)
- NKX2-5 (NK2 homeobox 5)
- GATA4 (GATA binding protein 4)
- ACTC1 (actin alpha cardiac muscle 1)
- TLL1 (tolloid like 1)
- GATA6 (GATA binding protein 6)
- MYH6 (myosin heavy chain 6)
- CITED2 (Cbp/p300 interacting transactivator with ED-rich tail 2)
